negative regulation of transmission of nerve impulse
Bos taurus, Gene Ontology annotations

Any process that stops, prevents, or reduces the frequency, rate or extent of transmission of a nerve impulse, the sequential electrochemical polarization and depolarization that travels across the membrane of a neuron in response to stimulation.

Identifier: GO:0051970
Synonyms: down regulation of transmission of nerve impulse; down-regulation of transmission of nerve impulse; downregulation of transmission of nerve impulse; negative regulation of conduction of nerve impulse
Parent terms: is a negative regulation of cell communication; is a negative regulation of nervous system process; is a regulation of transmission of nerve impulse
Regulates: negatively regulates transmission of nerve impulse
Aspect: biological process
Evidence codes: IEA electronic annotation; ISS sequence or structural similarity

Genes annotated directly (2):
- GLRA1 (glycine receptor alpha 1): involved in, ISS; IEA
- GRP (gastrin releasing peptide): involved in, ISS
